# Tumor Promotion

Organism: Homo sapiens
Source: DisGeNET, all sources
Class: Neoplastic Process

Score below 0.1, mostly text-mined (170):
IL6 TNF JUN PTGS2 STAT3 TP53 EGF FOS FOSB HIF1A JUNB JUND AHR IFI27 PSMD9 TGFB1 VEGFA NR1I3 ZNRD2 DCTN6 TMED7 TICAM2 TMED7-TICAM2 H3P23 ARR3
CASR CTNNB1 CXADR EGFR ERBB2 ESR1 ESR2 IGF1 IL1B LGALS1 MDM2 MT-CO2 ODC1 PIK3CA PRKAR1A MAPK8 SPG7 UBE2E2 TRIM13 SETD2 TMEM70 CXADRP1 MTCO2P12 ANGPT2 APEX1
AREG ASCL1 ATF1 BCL2 BMPR1B KLF5 BTF3 CASP8 CD44 LTB4R ATF2 CRKL CSF3 CTSD CYP1A1 CYP19A1 DNMT3A EPHA1 EPHA3 EPHB2 EPO EPS8 ERBB3 EREG FOXE1
GDNF GLI2 GSTA4 GSTM1 IKBKB IL1A IL11 LGALS4 MXD1 SMAD3 MEFV MGMT MKI67 MMP9 MTHFR MYCN NOS3 NPC1 OCA2 PAPPA PC PIK3CB PIK3CD PIK3CG PTPA
PPP6C PRKCA PRKCG MAPK1 MAPK3 PRL PTAFR PVT1 S100A2 CXCL12 SFRP2 SLC2A1 SLC3A2 SOX9 ST14 STAT1 STAT5A STAT5B STK11 TGFA TGFB3 THY1 VEGFB EIF4H WNT10B
XIST ZFP36 DEK TKTL1 MAD1L1 TMEFF1 PEA15 NRP2 NR1I2 EBAG9 KLF4 GTF2IRD1 BABAM2 KEAP1 KAT5 PDLIM5 SPAG5 MLLT11 WWP1 DKK1 ANGPTL2 PNKD IL37 PDCD4 IL23A
RAB23 SPHK2 PDXP MIB1 CIP2A GAS5 TRPM3 CD276 MED25 CDCA3 ITCH RAB11FIP4 STARD13 CYGB LRG1 SLCO6A1 AMER1 GSTK1 MIRLET7G CDR1-AS

UMLS: C1519689
